Set: WP_HEMATOPOIETIC_STEM_CELL_DIFFERENTIATION
Species: Homo sapiens
Database: MSigDB 2026.2.Hs, WikiPathways
Description: Hematopoietic stem cell differentiation
Exact source: WP2849

Members (58):
ABO, ACVR1B, CBFA2T3, CD34, CIITA, CSF1, CSF2, CSF3, CXCR4, EPO, FLI1, FOS, FOSB, GATA1, GATA2, GP9, GYPA, HES6, HMGN5, IKZF1, IL1A, IL1B, IL3, IL5, IL6,
IRF5, ITGA2B, ITGB3, KCNH2, KITLG, KLF1, LEF1, LMO2, LYL1, MIR15A, MIR16-1, MIR223, MUC1, MXI1, MYB, NCKAP1L, NFATC2, NFE2, NOTCH1, PIM1, RHOH, RIOK3, RUNX1, SEC14L2, SPI1,
STAT5A, THRB, TNXB, TPO, TRAF3IP3, TRIM29, VAV1, ZNF835
